Gene list: spliceosomal snRNP complex (GO:0097525)
Species: Caenorhabditis elegans
Database: WormEnrichr library GO Cellular Component 2018
Set type: genes annotated to a Gene Ontology cellular component

Genes (41):
usip-1 sftb-1 lsm-5 snr-5 lsm-6 sftb-2 luc-7L3 lsm-4 rnp-2 teg-1 prp-21 snr-2 prp-40 luc-7L snrp-3 mog-2 repo-1 snr-1 sap-49 snr-4 F40F8.11 gut-2 snr-7 prp-18 prp-31
lsm-7 phf-5 lsm-3 prp-39 sart-3 snr-6 lsm-8 dib-1 rnp-7 Y119D3B.12 prp-8 sftb-6 let-756 rnp-3 snrp-200 snr-3
